mmu-miR-876-3p
Mus musculus, DIANA-TarBase v9

Targets supported by HITS-CLIP (45):
- Ankrd17 (ankyrin repeat domain 17)
- Apobec3 (apolipoprotein B mRNA editing enzyme, catalytic polypeptide 3)
- Atp1a1 (ATPase, Na+/K+ transporting, alpha 1 polypeptide)
- Bag4 (BCL2-associated athanogene 4)
- Bcl11b (B cell leukemia/lymphoma 11B)
- Bicd2 (BICD cargo adaptor 2)
- Ccdc137 (coiled-coil domain containing 137)
- Cd81 (CD81 antigen)
- Cish (cytokine inducible SH2-containing protein)
- Ckap5 (cytoskeleton associated protein 5)
- Dna2 (DNA replication helicase/nuclease 2)
- Dusp1 (dual specificity phosphatase 1)
- Ecpas (Ecm29 proteasome adaptor and scaffold)
- Gbp7 (guanylate binding protein 7)
- Gimap7 (GTPase, IMAP family member 7)
- Gnai3 (G protein subunit alpha i3)
- Gpr183 (G protein-coupled receptor 183)
- H2ac4 (H2A clustered histone 4)
- Icos (inducible T cell co-stimulator)
- Idh1 (isocitrate dehydrogenase 1 (NADP+), soluble)
- Itsn2 (intersectin 2)
- Klhdc10 (kelch domain containing 10)
- Laptm4a (lysosomal-associated protein transmembrane 4A)
- Lrrc41 (leucine rich repeat containing 41)
- Macf1 (microtubule-actin crosslinking factor 1)
- Mcm5 (minichromosome maintenance complex component 5)
- Med28 (mediator complex subunit 28)
- Mia3 (MIA SH3 domain ER export factor 3)
- Mob4 (MOB family member 4, phocein)
- Morc2a (microrchidia 2A)
- Nckap1 (NCK-associated protein 1)
- Noc3l (NOC3 like DNA replication regulator)
- Papola (poly (A) polymerase alpha)
- Pdcd6ip (programmed cell death 6 interacting protein)
- Pdlim5 (PDZ and LIM domain 5)
- Pptc7 (PTC7 protein phosphatase homolog)
- Ptbp1 (polypyrimidine tract binding protein 1)
- Rest (RE1-silencing transcription factor)
- Sgms1 (sphingomyelin synthase 1)
- Sik2 (salt inducible kinase 2)
- Trp53inp1 (transformation related protein 53 inducible nuclear protein 1)
- Ubfd1 (ubiquitin family domain containing 1)
- Vav1 (vav guanine nucleotide exchange factor 1)
- Wasl (WASP like actin nucleation promoting factor)
- Zfp933 (zinc finger protein 933)
